Disease: familial erythrocytosis 7
Species: Rattus norvegicus
Database: Alliance of Genome Resources disease annotations
Description: A primary polycythemia characterized by high oxygen affinity hemoglobin and compensatory polycythemia that has material basis in heterozygous mutation in either the HBA2 or HBA1 gene on chromosome 16p13.3.
Identifier: DOID:0111631
Synonyms: alpha-globin type erythrocytosis; alpha-globin type polycythemia; ECYT7; ERYTHROCYTOSIS 7
Parent terms: is a primary polycythemia
Evidence codes: IEA electronic annotation

Associated genes (3):
- Hba-a1 (hemoglobin alpha, adult chain 1): implicated via orthology, IEA based on HBA1 (Hsa), HBA2 (Hsa)
- Hba-a2 (hemoglobin alpha, adult chain 2): implicated via orthology, IEA based on HBA1 (Hsa), HBA2 (Hsa)
- Hba-a3 (hemoglobin alpha, adult chain 3): implicated via orthology, IEA based on HBA2 (Hsa)
